# ZU5 domain containing 

Organism: Homo sapiens
Source: HGNC gene groups

References: PMID:25451782.

Members (13):
- ANK1 (ankyrin 1)
- ANK2 (ankyrin 2)
- ANK3 (ankyrin 3)
- DTHD1 (death domain containing 1)
- MACC1 (MET transcriptional regulator MACC1)
- PIDD1 (p53-induced death domain protein 1)
- SH3BP4 (SH3 domain binding protein 4)
- TJP1 (tight junction protein 1)
- UNC5A (unc-5 netrin receptor A)
- UNC5B (unc-5 netrin receptor B)
- UNC5C (unc-5 netrin receptor C)
- UNC5CL (unc-5 family C-terminal like)
- UNC5D (unc-5 netrin receptor D)

Identifier: HGNC group 2313
